Phenotype: resistance to chemicals: decreased (Congo Red)
Species: Candida albicans SC5314
Database: Candida Genome Database phenotype annotations
Parent terms: is a resistance to chemicals: decreased

Genes whose perturbation gives this phenotype (136):
- ABG1 (Abg1p): repressible, heterozygous diploid, classical genetics PMID:15947201
- ADA2 (chromatin-binding transcription regulator): null, homozygous diploid, classical genetics PMID:16552442
- ALI1 (Ali1p): null, homozygous diploid, classical genetics PMID:26087349
- APM4 (Apm4p): null, homozygous diploid, classical genetics PMID:30890602
- ARF2 (Arf family GTPase): repressible, heterozygous diploid, classical genetics, inducing conditions (no doxycycline) PMID:28192532
- ARL1 (Arf family GTPase): null, homozygous diploid, classical genetics PMID:28192532
- ARP1 (actin-related protein 1): null, homozygous diploid, classical genetics PMID:33363697
- ATP18 (F1F0 ATP synthase subunit i): null, homozygous diploid, classical genetics PMID:33269392
- BST1: null, homozygous diploid, classical genetics PMID:27708385
- CAALFM_C103600WA (dolichyl-diphosphooligosaccharide-protein glycotransferase): null, homozygous diploid, classical genetics PMID:26087349
- CAALFM_C210720CA (uncharacterized protein): null, homozygous diploid, classical genetics PMID:26087349
- CAALFM_C503480CA (uncharacterized protein): null, homozygous diploid, classical genetics PMID:22438810
- CAS4 (Cas4p): null, homozygous diploid, classical genetics PMID:18843050
- CAS5 (Cas5p): null, homozygous diploid, classical genetics, decreased tolerance of cell-wall-disrupting agents and zymolyase PMID:36422017; null, homozygous diploid, classical genetics PMID:16552442
- CBK1 (serine/threonine protein kinase): null, homozygous diploid, classical genetics PMID:18843050
- CCR4 (CCR4-NOT core exoribonuclease subunit): null, homozygous diploid, classical genetics PMID:21299651
- CDC10 (septin): null, heterozygous diploid, classical genetics, defect is rescued by 1M sorbitol PMID:16858141; null, homozygous diploid, classical genetics, defect is rescued by 1M sorbitol PMID:16858141
- CDC55 (protein phosphatase 2A regulatory subunit): null, homozygous diploid, classical genetics PMID:31185286
- CEK1 (mitogen-activated serine/threonine-protein kinase): null, homozygous diploid, classical genetics PMID:19563901
- CHK1 (Chk1p): null, homozygous diploid, classical genetics PMID:19563901
- CLA4 (serine/threonine protein kinase): null, homozygous diploid, classical genetics PMID:16467475
- CMP1 (calcineurin catalytic subunit A): null, homozygous diploid, classical genetics PMID:12753189
- CPH1 (homeodomain family transcription factor): null, homozygous diploid, classical genetics PMID:16467475
- CRH11 (transglycosylase): null, homozygous diploid, classical genetics PMID:17074760
- CRH12 (Crh12p): null, homozygous diploid, classical genetics PMID:17074760
- CRK1 (cyclin-dependent serine/threonine protein kinase): null, homozygous diploid, classical genetics PMID:42622417
- CST20 (mitogen-activated protein kinase kinase kinase kinase): null, homozygous diploid, classical genetics PMID:16467475
- CWH41 (Cwh41p): null, homozygous diploid, classical genetics PMID:17933909
- CWH8 (Cwh8p): null, homozygous diploid, classical genetics PMID:40919816
- CWR1: null, homozygous diploid, classical genetics PMID:39611854
- CWT1 (Cwt1p): null, homozygous diploid, classical genetics PMID:13129622
- DCK1 (guanine nucleotide exchange factor DCK1): null, homozygous diploid, classical genetics PMID:20444104
- DFI1 (Dfi1p): null, homozygous diploid, classical genetics PMID:20384695
- DPM1 (dolichyl-phosphate beta-D-mannosyltransferase): repressible, heterozygous diploid, classical genetics, partially repressing conditions (doxycyclin) PMID:26299246
- DPM2 (Dpm2p): repressible, heterozygous diploid, classical genetics, partially repressing conditions (doxycyclin) PMID:26299246
- DPM3 (Dpm3p): repressible, heterozygous diploid, classical genetics, partially repressing conditions (doxycyclin) PMID:26299246
- ECM33 (Ecm33p): null, homozygous diploid, classical genetics PMID:15470113
- EFG1 (KilA-N domain-containing central transcriptional regulator EFG1): null, homozygous diploid, classical genetics PMID:16467475
- END3 (End3p): null, homozygous diploid, classical genetics PMID:35234488
- ENT2: null, homozygous diploid, classical genetics PMID:34585966
- ENV7: overexpression, homozygous diploid, classical genetics PMID:27504497
- ERG2 (C-8 sterol isomerase): null, homozygous diploid, classical genetics PMID:26231054
- ERG24 (delta(14)-sterol reductase): null, homozygous diploid, classical genetics PMID:26231054
- GAL10 (bifunctional UDP-glucose 4-epimerase/aldose 1-epimerase): null, homozygous diploid, classical genetics PMID:17178245
- GAL102 (Gal102p): null, homozygous diploid, classical genetics PMID:22114559
- GCN5 (histone acetyltransferase): null, homozygous diploid, classical genetics PMID:25656079
- GOA1 (Goa1p): null, homozygous diploid, classical genetics PMID:36208290; null, homozygous diploid, classical genetics PMID:23490206
- GPI14: repressible, heterozygous diploid, classical genetics, repressing conditions (met/cys) PMID:27337589
- GPI2 (phosphatidylinositol N-acetylglucosaminyltransferase): null, heterozygous diploid, classical genetics PMID:24356967
- HAC1 (transcription factor): null, homozygous diploid, classical genetics PMID:18602013
- HFL1 (DNA polymerase epsilon noncatalytic subunit): null, homozygous diploid, classical genetics PMID:24450762
- HOF1 (formin-binding protein): null, homozygous diploid, classical genetics PMID:31940254
- HOS1 (histone deacetylase): null, homozygous diploid, classical genetics PMID:40112660
- HST7 (mitogen-activated protein kinase kinase): null, homozygous diploid, classical genetics PMID:16467475
- HWP2 (Hwp2p): null, heterozygous diploid, classical genetics PMID:20869222; null, homozygous diploid, classical genetics PMID:20869222
- HYM1 (Hym1p): null, homozygous diploid, classical genetics PMID:18843050
- IFF11 (Iff11p): null, homozygous diploid, classical genetics PMID:17371861
- IRE1 (bifunctional endoribonuclease/protein kinase): reduction of function, heterozygous diploid, classical genetics PMID:33403715; null, homozygous diploid, classical genetics PMID:40321158
- KER1: null, homozygous diploid, classical genetics, solid Lee's medium at alkaline pH PMID:15289560
- KEX2 (kexin): null, homozygous diploid, classical genetics PMID:32365492
- KIC1 (putative serine/threonine protein kinase): null, homozygous diploid, classical genetics PMID:18843050
- KRE6 (beta-glucan synthesis-associated protein): null, homozygous diploid, classical genetics PMID:39636210
- LMO1 (Lmo1p): null, homozygous diploid, classical genetics PMID:20444104
- MDM10 (Mdm10p): repressible, homozygous diploid, classical genetics, under repressive conditions PMID:40864261
- MED20 (Med20p): null, homozygous diploid, classical genetics PMID:22496666
- MED3 (Med3p): null, homozygous diploid, classical genetics PMID:38048294
- MKC1 (mitogen-activated serine/threonine-protein kinase): null, homozygous diploid, classical genetics PMID:26197240
- MKK2 (mitogen-activated protein kinase kinase): null, homozygous diploid, classical genetics PMID:26197240
- MMM1: repressible, homozygous diploid, classical genetics, under repressive conditions PMID:40864261
- MMS21 (SUMO ligase): null, homozygous diploid, classical genetics PMID:30530734
- MNN22 (Mnn22p): null, homozygous diploid, classical genetics, YPD agar plates containing 100 ug/ml Congo Red PMID:23633946
- MNS1 (mannosyl-oligosaccharide 1,2-alpha-mannosidase): null, homozygous diploid, classical genetics PMID:17933909
- MOB2 (Mob2p): null, homozygous diploid, classical genetics PMID:18843050
- MP65 (putative family 17 glucosidase): null, homozygous diploid, classical genetics, induces morphological changes such as swelling, clumping and formation of hyphae PMID:21575184
- MSB2 (Msb2p): null, homozygous diploid, classical genetics PMID:19542310
- NDH51 (Ndh51p): null, homozygous diploid, classical genetics PMID:36208290
- NDU1: null, homozygous diploid, classical genetics PMID:33720927
- NUM11: null, homozygous diploid, classical genetics PMID:40531863
- NUO1 (Nuo1p): null, homozygous diploid, classical genetics PMID:36208290
- NUO2 (Nuo2p): null, homozygous diploid, classical genetics PMID:36208290; null, homozygous diploid, classical genetics PMID:26087349
- OCH1 (Och1p): null, homozygous diploid, classical genetics PMID:16263704
- OPY2 (Opy2p): null, homozygous diploid, classical genetics PMID:23149115
- PEP12 (SNAP receptor): null, homozygous diploid, classical genetics PMID:20023068
- PFY1 (profilin): null, homozygous diploid, classical genetics PMID:39992147
- PGA1 (Pga1p): null, homozygous diploid, classical genetics PMID:20406396
- PGA10 (Pga10p): null, homozygous diploid, classical genetics PMID:17042757
- PGA13 (Pga13p): null, homozygous diploid, classical genetics PMID:22343036
- PGA26 (Pga26p): null, homozygous diploid, classical genetics PMID:21439008
- PGA59 (Pga59p): null, homozygous diploid, classical genetics PMID:19383685
- PGA62 (Pga62p): null, homozygous diploid, classical genetics PMID:19383685
- PHO84 (phosphate transporter): null, homozygous diploid, classical genetics PMID:32184254
- PIR1 (beta-1,3-glucan linked protein): null, heterozygous diploid, classical genetics PMID:15470096
- PIS1: overexpression, homozygous diploid, classical genetics PMID:35227874
- PMR1 (Ca(2+)/Mn(2+)-transporting P-type ATPase): null, homozygous diploid, classical genetics PMID:15843378
- PMT1 (dolichyl-phosphate-mannose-protein mannosyltransferase): null, homozygous diploid, classical genetics PMID:15659169
- PMT2 (dolichyl-phosphate-mannose-protein mannosyltransferase): null, heterozygous diploid, classical genetics PMID:15659169
- POP2 (CCR4-NOT core DEDD family RNase subunit): null, homozygous diploid, classical genetics PMID:21299651
- PST3 (flavodoxin-like fold family protein): null, homozygous diploid, classical genetics PMID:26087349
- RAC1 (Rho family GTPase): null, homozygous diploid, classical genetics PMID:20444104
- RAP1 (DNA-binding transcription factor): null, homozygous diploid, classical genetics PMID:36416583
- RBF1 (Rbf1p): null, homozygous diploid, classical genetics PMID:24450762
- RCA1 (Rca1p): null, homozygous diploid, classical genetics PMID:22253597
- RCK2 (serine/threonine protein kinase): null, homozygous diploid, classical genetics PMID:20402792
- RHB1 (putative GTPase): null, homozygous diploid, classical genetics PMID:19095072; null, homozygous diploid, classical genetics PMID:40819981
- RLM1 (Rlm1p): null, homozygous diploid, classical genetics PMID:24466000; null, homozygous diploid, classical genetics PMID:16552442
- ROT1 (Rot1p): repressible, heterozygous diploid, classical genetics, under repressive conditions PMID:42042339
- ROT2 (glucan 1,3-alpha-glucosidase ROT2): null, homozygous diploid, classical genetics PMID:17933909
- RTS1 (protein phosphatase 2A regulatory subunit): null, homozygous diploid, classical genetics PMID:31185286
- RVS161 (amphiphysin-like protein): null, homozygous diploid, classical genetics PMID:19596778
- RVS167 (amphiphysin): null, homozygous diploid, classical genetics PMID:19596778
- SAC1 (phosphatidylinositol-3-phosphatase): null, homozygous diploid, classical genetics PMID:25575432
- SAC7 (Sac7p): null, homozygous diploid, classical genetics PMID:29343748
- SAK1: null, homozygous diploid, classical genetics PMID:28337802
- SAP10 (aspartyl protease SAP10): null, homozygous diploid, classical genetics PMID:16269404
- SAP190: null, homozygous diploid, classical genetics PMID:31921090
- SAP9 (aspartyl protease): null, homozygous diploid, classical genetics PMID:16269404
- SDD3: null, homozygous diploid, classical genetics PMID:39688394
- SIT4 (type 2A-related serine/threonine-protein phosphatase): null, homozygous diploid, classical genetics PMID:31921090
- SOG2 (Sog2p): null, homozygous diploid, classical genetics PMID:18843050
- SOH1 (Soh1p): null, homozygous diploid, classical genetics PMID:22496666
- SPT7 (SAGA histone acetyltransferase complex subunit): null, homozygous diploid, classical genetics PMID:35350439
- SPT8: null, homozygous diploid, classical genetics PMID:35350439
- SRB9 (Srb9p): null, homozygous diploid, classical genetics PMID:22496666
- SSD1 (mRNA-binding translational repressor): null, homozygous diploid, classical genetics PMID:18843050
- SSR1 (Ssr1p): null, homozygous diploid, classical genetics PMID:12904553
- SSU81 (osmosensor): null, homozygous diploid, classical genetics PMID:19563901; null, homozygous diploid, classical genetics PMID:20384695; null, homozygous diploid, classical genetics PMID:16287872
- SUN41 (putative glucosidase): null, homozygous diploid, classical genetics PMID:17905924
- TLO11 (Tlo11p): overexpression, homozygous diploid, classical genetics, expression restores only partial tolerance to the tlo mutant PMID:38048294
- TOR1 (phosphatidylinositol kinase-related protein kinase): reduction of function, heterozygous diploid, classical genetics, repressing conditions (+doxycycline) PMID:35687592
- TPD3 (protein phosphatase 2A structural subunit): null, homozygous diploid, classical genetics PMID:26991697
- TSA1 (thioredoxin peroxidase): null, homozygous diploid, classical genetics, solid Spider medium PMID:16102003
- UBI4 (ubiquitin): null, homozygous diploid, classical genetics PMID:21269335
- UTR2 (Utr2p): null, homozygous diploid, classical genetics PMID:17074760
- VPS15 (ubiquitin-binding serine/threonine protein kinase): null, homozygous diploid, large-scale survey PMID:24363364
- VPS51 (Vps51p): null, homozygous diploid, classical genetics PMID:19700637; null, homozygous diploid, large-scale survey PMID:24363364
- YCK2 (serine/threonine protein kinase): null, homozygous diploid, classical genetics PMID:19700637; null, homozygous diploid, classical genetics PMID:29107946
